Organism: Homo sapiens
Source: Probes & Drugs

Targets (7):
- F11 (coagulation factor XI): biochemical pActivity 10.2
- F2 (coagulation factor II, thrombin): biochemical pActivity 5.13
- KLKB1 (kallikrein B1): biochemical pActivity 8.15
- PLAT (plasminogen activator, tissue type): biochemical pActivity 4.54
- PRSS1 (serine protease 1): biochemical pActivity 5.21
- PRSS2 (serine protease 2): biochemical pActivity 5.21
- PRSS3 (serine protease 3): biochemical pActivity 5.21

Compound: PD085775
